GO term: gamma-glutamyl carboxylase activity
Species: Homo sapiens
Database: Gene Ontology annotations
Description: Catalysis of the reaction: peptidyl-glutamate + reduced vitamin K + CO2 + O2 = peptidyl-gamma-carboxyglutamate + vitamin K epoxide.
Identifier: GO:0008488
Parent terms: is a carboxy-lyase activity
Aspect: molecular function
Evidence codes: IBA biological aspect of ancestor; IDA direct assay; IEA electronic annotation; TAS traceable author statement

Genes annotated directly (1):
- GGCX (gamma-glutamyl carboxylase): enables, IDA (part of vitamin K metabolic process; has input phyllohydroquinone; has output 2,3-epoxyphylloquinone) PMID:17073445; IDA (part of negative regulation of neurotransmitter secretion; has input BGLAP) PMID:17073445; TAS PMID:1749935; TAS; 2 more
